# negative regulation of neurogenesis (GO:0050768)

Organism: Mus musculus
Source: miEAA, GO Annotations indirect mature

microRNAs (76):
mmu-let-7b-5p, mmu-miR-10a-5p, mmu-miR-10b-5p, mmu-miR-1195, mmu-miR-122-5p, mmu-miR-124-3p, mmu-miR-133b-3p, mmu-miR-139-5p, mmu-miR-146a-3p, mmu-miR-146a-5p, mmu-miR-146b-5p, mmu-miR-15a-5p, mmu-miR-16-5p, mmu-miR-17-5p, mmu-miR-181a-5p, mmu-miR-185-5p, mmu-miR-1904, mmu-miR-190a-5p, mmu-miR-1929-5p, mmu-miR-1964-5p, mmu-miR-1a-3p, mmu-miR-200a-3p, mmu-miR-203-5p, mmu-miR-208a-5p, mmu-miR-20a-5p,
mmu-miR-223-3p, mmu-miR-23b-3p, mmu-miR-26a-5p, mmu-miR-27a-3p, mmu-miR-3067-5p, mmu-miR-3082-5p, mmu-miR-3089-5p, mmu-miR-324-3p, mmu-miR-329-3p, mmu-miR-342-3p, mmu-miR-34a-3p, mmu-miR-34a-5p, mmu-miR-34b-5p, mmu-miR-34c-5p, mmu-miR-362-3p, mmu-miR-363-5p, mmu-miR-377-3p, mmu-miR-380-3p, mmu-miR-425-5p, mmu-miR-434-3p, mmu-miR-448-3p, mmu-miR-466b-5p, mmu-miR-466c-5p, mmu-miR-466f-3p, mmu-miR-466i-3p,
mmu-miR-466m-3p, mmu-miR-466o-3p, mmu-miR-466o-5p, mmu-miR-503-5p, mmu-miR-5101, mmu-miR-511-3p, mmu-miR-5114, mmu-miR-5135, mmu-miR-544-3p, mmu-miR-568, mmu-miR-669b-5p, mmu-miR-669h-3p, mmu-miR-669i, mmu-miR-669j, mmu-miR-669k-3p, mmu-miR-675-3p, mmu-miR-680, mmu-miR-686, mmu-miR-690, mmu-miR-692, mmu-miR-703, mmu-miR-758-3p, mmu-miR-7b-5p, mmu-miR-804, mmu-miR-876-5p,
mmu-miR-9-5p
